phospholipid:diacylglycerol acyltransferase activity
Bos taurus, Gene Ontology annotations

Catalysis of the reaction: a glycerophospholipid + a 1,2-diacyl-sn-glycerol = a monoacylglycerophospholipid + a triacyl-sn-glycerol.

Identifier: GO:0046027
Parent terms: is a acyltransferase activity, transferring groups other than amino-acyl groups
Aspect: molecular function
Evidence codes: ISS sequence or structural similarity

Genes annotated directly (1):
- TMEM68 (transmembrane protein 68): enables, ISS
